prothoracic leg disc
Drosophila melanogaster, Alliance of Genome Resources curated wild-type expression

Imaginal disc of the ventral prothoracic segment. Precursor of structures of the adult ventral prothorax including the prothoracic (1st) leg.

Identifier: FBbt:00001781
Synonyms: 1st leg disc; T1 leg disc; ventral prothoracic disc
Parent terms: is a leg disc; part of larval prothoracic segment
Child terms with annotated genes: presumptive prothoracic structures from prothoracic leg disc (2)

Genes expressed here (17):
- ac (achaete): (third instar larval stage, immunohistochemistry) PMID:23240029
- al (aristaless): (pupal stage, immunohistochemistry) PMID:18586088; (third instar larval stage, immunohistochemistry) PMID:18586088
- alphaTub85E (alpha-Tubulin at 85E): (third instar larval stage, immunohistochemistry) PMID:2295363
- Alr (Augmenter of liver regeneration): (third instar larval stage, RNA in situ) PMID:18485344; (third instar larval stage, immunohistochemistry) PMID:18485344
- Antp (Antennapedia): (third instar larval stage, immunohistochemistry) PMID:16453732; (third instar larval stage, immunohistochemistry) PMID:18586088; 1 more
- ase (asense): (prepupal stage P1, in situ reporter) PMID:23240029
- betaTub60D (beta-Tubulin at 60D): (prepupal stage, RNA in situ) PMID:2492243
- dsx (doublesex): (pupal stage, immunohistochemistry) PMID:21886483; (pupal stage P6, immunohistochemistry) PMID:21886483; 11 more
- esg (escargot): (embryonic stage 16, northern) PMID:1571289
- fkh (fork head): (third instar larval stage, in situ reporter) PMID:10398683
- grn (grain): (wandering third instar larval stage, RNA in situ) PMID:11044401
- heca (headcase): (embryonic stage 16, in situ reporter) PMID:8575315; (embryonic stage 15, in situ reporter) PMID:8575315; 4 more
- lama (lamina ancestor): (third instar larval stage, RNA in situ)
- Met (Methoprene-tolerant): (wandering third instar larval stage, in situ reporter) PMID:28522854
- Mmp1 (Matrix metalloproteinase 1): (third instar larval stage, immunohistochemistry) PMID:18485344; (third instar larval stage, RNA in situ) PMID:18485344
- rgn (regeneration): (third instar larval stage, RNA in situ) PMID:18485344; (third instar larval stage, immunohistochemistry) PMID:18485344
- Scr (Sex combs reduced): (third instar larval stage, immunohistochemistry) PMID:18586088; (third instar larval stage, immunohistochemistry) PMID:3117618; 4 more

Further genes annotated to more specific terms (2):
- bab1 (bric a brac 1)
- phtm (phantom)
